# Neisseriaceae Infections

Organism: Homo sapiens
Source: Rat Genome Database disease ontology annotations
Evidence codes: EXP inferred from experiment; IEP expression pattern

Infections with bacteria of the family NEISSERIACEAE.

Genes annotated directly (4):
- CD40 (CD40 molecule): IEP PMID:19202131
- C8B (complement C8 beta chain): EXP from CTD PMID:8098723
- CFD (complement factor D): EXP from CTD PMID:11457876
- C8A (complement C8 alpha chain): EXP from CTD PMID:9759902

Further genes annotated to more specific terms (19):
ACE, ADD1, C3, C9, CD46, CFB, CFH, CFHR3, CFP, CPB2, FCGR2A, IL4, MARCO, MMP13, MMP9, NOD2, SLC11A1, TLR2, TLR4

Identifier: DOID:9008538
Synonyms: Neisseriaceae Infection
Parent terms: is a Gram-Negative Bacterial Infections
Child terms with annotated genes: Meningococcal Infections (20)
